Organism: Homo sapiens
Source: miEAA, NPInter mature

microRNAs (1):
- hsa-miR-16-1-3p

microRNA set: FSCN2
